Organism: Mus musculus
Source: Mouse Genome Informatics, Mammalian Phenotype annotations of single-gene genotypes

Genes whose perturbation gives this phenotype (1):
- Igh (immunoglobulin heavy chain complex): Igh<tm1.1(Tag)Rwhe>/Igh<+> PMID:19332766; Igh<tm2.1(Tag)Rwhe>/Igh<+> PMID:19332766

Phenotype: increased chronic lymphocytic leukemia incidence
an indolent (slow-growing) cancer in which too many immature lymphocytes (white blood cells) are found mostly in the blood and bone marrow.; in later stages of the disease, cancer cells are sometimes found in the lymph nodes
Identifier: MP:0010337
Synonyms: increased chronic lymphatic leukaemia incidence; increased chronic lymphatic leukemia incidence; increased chronic lymphocytic leukaemia incidence; increased CLL incidence
Parent terms: is a increased leukemia incidence
